# 2-succinyl-6-hydroxy-2,4-cyclohexadiene-1-carboxylate synthase activity

Organism: Arabidopsis thaliana
Source: Gene Ontology annotations
Aspect: molecular function
Evidence codes: IEA electronic annotation

Catalysis of the reaction: 5-enolpyruvoyl-6-hydroxy-2-succinyl-cyclohex-3-ene-1-carboxylate = (1R,6R)-2-succinyl-6-hydroxycyclohexa-2,4-diene-1-carboxylate + pyruvate.

Genes annotated directly (1):
- PHYLLO (2-oxoglutarate decarboxylase/hydro-lyase/magnesium ion-binding protein): enables, IEA

Identifier: GO:0070205
Parent terms: is a carbon-oxygen lyase activity
